Organism: Homo sapiens
Source: Harmonizome dataset GO Molecular Function Annotations 2025
Set type: molecular function
Association: gene-molecular function associations from curated gene annotations
Measurement: association by literature curation

Genes (31):
BAK1, GJA1, GJA10, GJA3, GJA4, GJA5, GJA8, GJA9, GJB1, GJB2, GJB3, GJB4, GJB5, GJB6, GJB7, GJC2, GJC3, GJD2, GJD3, GJD4, GJE1, GSDMA, GSDMB, GSDMC, GSDMD,
GSDME, MPEG1, PANX1, PANX2, PANX3, ZNF395

Gene set: wide pore channel activity
Enables the transport of a solute across a membrane via a large pore, un-gated channel. Examples include gap junctions, which transport substances from one cell to another; and porins which transport substances in and out of bacteria, mitochondria and chloroplasts. (Gene Ontology, GO_0022829)
Link: http://amigo.geneontology.org/amigo/term/GO:0022829
